Organism: Homo sapiens
Source: Harmonizome dataset HMDB Metabolites of Enzymes
Set type: metabolite
Association: protein-metabolite associations by manual literature curation
Measurement: association by literature curation

Genes (34):
- APOA1 (apolipoprotein A1)
- APOA4 (apolipoprotein A4)
- APOA5 (apolipoprotein A5)
- APOB (apolipoprotein B)
- APOC3 (apolipoprotein C3)
- APOE (apolipoprotein E)
- CD36 (CD36 molecule (CD36 blood group))
- CEL (carboxyl ester lipase)
- CES1 (carboxylesterase 1)
- CETP (cholesteryl ester transfer protein)
- CPT1A (carnitine palmitoyltransferase 1A)
- CPT1B (carnitine palmitoyltransferase 1B)
- CPT2 (carnitine palmitoyltransferase 2)
- DGAT1 (diacylglycerol O-acyltransferase 1)
- DGAT2 (diacylglycerol O-acyltransferase 2)
- LIPA (lipase A, lysosomal acid type)
- LIPC (lipase C, hepatic type)
- LIPE (lipase E, hormone sensitive type)
- LIPF (lipase F, gastric type)
- LIPG (lipase G, endothelial type)
- LPL (lipoprotein lipase)
- MGLL (monoglyceride lipase)
- MOGAT1 (monoacylglycerol O-acyltransferase 1)
- MOGAT2 (monoacylglycerol O-acyltransferase 2)
- MOGAT3 (monoacylglycerol O-acyltransferase 3)
- MTTP (microsomal triglyceride transfer protein)
- P4HB (prolyl 4-hydroxylase subunit beta)
- PLB1 (phospholipase B1)
- PNLIP (pancreatic lipase)
- PNLIPRP1 (pancreatic lipase related protein 1)
- PNLIPRP2 (pancreatic lipase related protein 2 (gene/pseudogene))
- PNPLA3 (patatin like domain 3, 1-acylglycerol-3-phosphate O-acyltransferase)
- PNPLA4 (patatin like domain 4, phospholipase and triacylglycerol lipase)
- SLC27A1 (solute carrier family 27 member 1)

Set: TG(18:1(11Z)/24:1(15Z)/20:4(5Z,8Z,11Z,14Z))
Link: http://www.hmdb.ca/metabolites/HMDB49376
